Organism: Homo sapiens
Source: Harmonizome dataset COSMIC Cell Line Gene Mutation Profiles
Set type: cell line
Association: gene-cell line associations by mutation of gene in cell line
Measurement: gene mutation by data aggregation

Genes (377):
PAQR9, RRP1B, RAX, CSGALNACT2, NCAM1, RHOBTB1, LRIF1, OR4C6, SCAPER, RIPK4, MYBPC1, GPR39, ISCA1, SND1, DSC1, EXOC7, NUP85, ATP8B3, KIF13B, MEIS1, MEPCE, BCL9L, PCDHGA2, CNGB3, KIF5C,
TRAPPC10, PLK1, USP53, TXLNB, ZNF565, GPD1, ARHGAP30, CASQ2, TMX1, GABRP, PRAMEF10, HAUS3, LRRTM4, POLR2B, SERPINA11, LYSMD3, XPO6, ZFP69B, AQP9, PJA1, PODN, FAM9C, TTN, NLGN3, CAND1,
SH2D7, SMC4, MFN1, CPT1C, TBL2, BSPRY, TMEM95, MYBBP1A, FCHO1, AQP4, EML5, APC, ZNF425, BRSK1, CLASP2, LYG2, PNLIP, PDIA2, TNXB, CTNND2, NFKBIZ, ALG9, ZBTB7B, ATP13A5, NRF1,
PRSS58, CTTNBP2, GPBP1, LLGL2, RABGAP1, HNF1A, NAV3, SEZ6L, ZNF26, OR10W1, TBATA, DTX1, AKAP9, XDH, TP53BP2, ACP2, KLHL2, SIN3A, BCLAF1, COL4A2, MGAM, THNSL1, RBAK, SLC8A1, MUC4,
DIAPH3, TRERF1, FSCB, ADAMTS9, COL5A2, SYNE1, KSR1, RNF213, AGBL4, ZNF224, BNC2, EPB41L3, CSMD3, ADGRA1, HPR, ZSCAN16, PIK3C2A, PCDH15, OR10A7, KLHL6, NALCN, ALDH9A1, MYH8, RAB3GAP2, SPIRE2,
WASHC4, LILRB5, JCAD, TUB, OCEL1, TRIM28, ADAMTS13, EED, OTOGL, AQP2, ZEB2, KIAA1671, RAB3D, DMD, LPIN3, TECTA, CCT3, CPAP, DNAH2, PRAMEF4, RAP2A, RELN, SLC19A1, NFASC, CMTR1,
DRC3, RGPD3, PDZD2, CREB3L1, CNTNAP3B, RASEF, CELSR1, ZNF526, BFSP1, TNKS, SETBP1, BEND4, SLC8A3, PTPRK, FAM110B, GAS6, BBS7, ADGRB1, PLPP4, LMTK2, PODXL, POM121L12, ZFP37, FBXO47, H3C3,
RFTN1, SVIL, ACVR2B, FREM1, MMP3, PRDM7, OR2C1, ATP9B, GGT2P, OXSR1, PCDHG@, FDXACB1, GANC, COQ2, PLIN1, NBPF10, CLEC16A, STXBP2, CLUH, DPH5, ATXN7L1, ARHGAP26, BCL9, ADGRL3, ATM,
HDLBP, LAMB4, OTUD7A, TDRD12, DSG1, SAGE1, UBQLN3, DUOX2, DCAF8L1, EEF2K, APCDD1, CEACAM6, PTPRZ1, COL7A1, SAXO6, DLGAP2, FLCN, COL4A3, MMP20, AHNAK2, TCHHL1, TNNT1, NUBP2, OSBP, EXOG,
ANKRD45, TPK1, WNK4, FLG, CPAMD8, ALKBH4, KRAS, RIMS4, SGK3, CPVL, NCDN, C9, STK32A, POM121L4P, SLC39A3, DHX29, PTPRF, UNC13C, SLCO6A1, MARK4, ABCA3, RPTOR, XKR4, KDM8, SLC23A2,
ZPBP, IPO11, NR2C1, CTBS, LUC7L2, SLC6A13, ITFG2, CEP192, SF3A1, POTEC, RAD51AP2, ASPM, IPO9, ACOX1, LIPT1, GUCY2D, TAFA1, PTGES2, LRRC69, TRIM42, CTSS, HCN2, AKR1C4, OR9A4, ERBB4,
DBNL, HTR1E, CDC40, GSK3B, PALLD, MST1R, RET, ZNF729, RYR3, SMG5, MAPK7, ZFPM2, KIFC2, CD55, GPR45, OXA1L, PRRX1, CIZ1, PWWP2B, DRAM2, AMOT, LRRC34, MUC2, RIN1, OTOL1,
PCDHA11, MRPL24, LAMA4, SLC6A5, ABHD12, GJC2, IMPG1, KCNN1, LENG8, ACD, RRAS, MOV10L1, IGHV1OR21-1, CYP11B2, GAB4, BCHE, MRPS33, ZBTB14, GRID2, TMEM143, BCAM, LENG1, PKD1L2, ASB1, PARP12,
KRT4, SCRIB, MACF1, EP300, GPR37, FIGNL1, OR13G1, DST, RNF150, EZH1, DSTYK, AKAP5, GNAS, CARS2, SACS, KLK12, MAGEA3, ZNF229, BRINP2, TIFA, MTUS1, ACSS3, RYR1, CPQ, KRT77,
OSR2, KIAA1755, MUC5B, ABCA2, WFDC9, MIA, SPTBN5, FAM111A, YBX3, PHTF1, PREP, HELZ2, CCNT1, NUP153, NUDT14, PCDH11X, TAS2R19, DSE, BTBD8, RPS6KB1, RAG1, PTPRN2, SLC9C1, TSG101, SMARCD3,
MUC5AC, ALS2CL

Set: SK-CO-1
disease: colorectal adenocarcinoma (colon primary) (Cell Line Ontology, CLO_0009035)
